cellular response to calcium ion (GO:0071277)
Drosophila melanogaster, FlyEnrichr library GO Biological Process GeneRIF Predicted zscore

Set type: genes predicted for the term from their co-expression with genes already linked to it

Genes (99):
- sky (skywalker)
- lap (like-AP180)
- Nmnat (Nicotinamide mononucleotide adenylyltransferase)
- Spt5 (Spt5)
- Sh (Shaker)
- bs (blistered)
- Khc-73 (Kinesin heavy chain 73)
- ssx (sister-of-Sex-lethal)
- unc80 (uncoordinated 80)
- Vav (Vav guanine nucleotide exchange factor)
- CanA1 (Calcineurin A1)
- rtp (retinophilin)
- botv (brother of tout-velu)
- didum (dilute class unconventional myosin)
- Pi4KIIIalpha (Phosphatidylinositol 4-kinase III alpha)
- qvr (quiver)
- flfl (falafel)
- slo (slowpoke)
- AP-2alpha (Adaptor Protein complex 2, alpha subunit)
- Frq1 (Frequenin 1)
- Mmp2 (Matrix metalloproteinase 2)
- AMPKalpha (AMP-activated protein kinase alpha subunit)
- Rbp (RIM-binding protein)
- Gr64f (Gustatory receptor 64f)
- trio (trio)
- dnr1 (defense repressor 1)
- Calx (Na/Ca-exchange protein)
- ct (cut)
- RhoGAP100F (Rho GTPase activating protein at 100F)
- Piezo (piezo)
- Fife (fife)
- nompC (no mechanoreceptor potential C)
- sli (slit)
- DCTN1-p150 (Dynactin 1, p150 subunit)
- unc79 (uncoordinated 79)
- Pvr (PDGF- and VEGF-receptor related)
- shot (short stop)
- alpha-Spec (alpha Spectrin)
- Ca-alpha1D (Ca[2+]-channel protein alpha[[1]] subunit D)
- Scr (Sex combs reduced)
- su(Hw) (suppressor of Hairy wing)
- pan (pangolin)
- DMAP1 (DNA methyltransferase 1 associated protein 1)
- sdt (stardust)
- tutl (turtle)
- dsx (doublesex)
- Asx (Additional sex combs)
- boss (bride of sevenless)
- Atx2 (Ataxin-2)
- Letm1 (Leucine zipper and EF-hand containing transmembrane protein 1)
- Mhcl (Myosin heavy chain-like)
- LIMK1 (LIM domain kinase 1)
- DopEcR (Dopamine/Ecdysteroid receptor)
- Vps13 (Vacuolar protein sorting 13)
- Rap1 (Rap1 GTPase)
- tay (tay bridge)
- sgg (shaggy)
- GluClalpha (Glutamate-gated chloride channel subunit alpha)
- hiw (highwire)
- Gr33a (Gustatory receptor 33a)
- Dscam2 (Down syndrome cell adhesion molecule 2)
- sca (scabrous)
- trbl (tribbles)
- pyd (polychaetoid)
- Ir84a (Ionotropic receptor 84a)
- Dab (Disabled)
- ras (raspberry)
- na (narrow abdomen)
- Axn (Axin)
- Or92a (Odorant receptor 92a)
- siz (schizo)
- spir (spire)
- EndoA (Endophilin A)
- pasha (partner of drosha)
- Or47b (Odorant receptor 47b)
- Srrm1 (Serine-arginine repetitive matrix 1)
- tim (timeless)
- oxt (peptide O-xylosyltransferase)
- Cadps (Calcium-dependent secretion activator)
- Or42b (Odorant receptor 42b)
- syd (sunday driver)
- cac (cacophony)
- GEFmeso (Guanine nucleotide exchange factor in mesoderm)
- mon2 (monensin sensitivity 2)
- Mob2 (Mob2)
- oc (ocelliless)
- Sp1 (Sp1)
- Syx1A (Syntaxin 1A)
- csw (corkscrew)
- Or49a (Odorant receptor 49a)
- RyR (Ryanodine receptor)
- NaCP60E (Na channel protein 60E)
- Fur1 (Furin 1)
- hppy (happyhour)
- bab2 (bric a brac 2)
- Or65a (Odorant receptor 65a)
- Or83c (Odorant receptor 83c)
- Rab1 (Rab1)
- Nmdar1 (NMDA receptor 1)
